Gene list: Athetosis
Species: Homo sapiens
Database: Enrichr library Rare Diseases AutoRIF ARCHS4 Predictions
Set type: genes associated with a disease
Resource: https://amp.pharm.mssm.edu/geneshot/

Genes (200):
SULT4A1, CAMK2B, TOM1L2, CBX7, SLC8A2, CAMK2N1, MAOB, CEND1, GABBR1, KNDC1, ALDH2, GRIN2A, RIMS3, SLC6A17, SPRYD3, SLC22A17, NRGN, RASGRF1, KCNJ9, WBP2, SPTBN4, KCNC2, DOCK3, ARHGEF25, GRIN1,
ITPK1, RAB3A, KCNS1, DNAJB2, KIAA0513, CLSTN3, AK5, ATP1A3, SLC17A7, PPFIA4, CNTNAP1, ADGRB2, GABRA1, NDRG4, NRXN2, SLC1A2, SV2B, PPP2R2C, MCF2L, KCNT1, STX1B, KCNC1, GDI1, ATP6V0A1, ATP1A2,
UNC13A, CHN1, JPH3, PRKAR1B, DNM1, NPTX1, TMEM151B, TOLLIP, HCN2, DIRAS1, APBB1, CDK5R2, MAPK8IP1, ZNF365, OLFM1, FBXL16, PTGDS, SCAMP5, DLGAP1, THRA, NGEF, GAS7, IQSEC2, PRKCZ, ABCA2,
SNAP25, PLEKHB1, BCL2L2, KIF5A, ADAM11, DLG4, CHRM1, AIFM3, CAMKK2, VAMP2, RPH3A, IDS, RUNDC3A, HAPLN4, PAQR6, SCN1B, KCNJ10, CALM3, TPPP, MAPK8IP2, NAPB, CABP1, PRKCE, RBFOX1, TUBB4A,
GPRC5B, ATP2B2, KCNJ4, PNMA8B, VSNL1, TMEM151A, MAP1A, NCS1, SLC25A23, TEF, PDZD4, SERPINI1, SYNGR1, PSD, NCDN, ADORA1, PCDHGC5, DNAJC6, TMEM59L, FAM131B, CAMTA2, MAP3K10, MAPRE3, ATP2B3, STX1A,
TSPAN7, SLC12A5, GNAO1, SYP, SLC6A7, GABRD, CALM1, BRSK1, TMOD2, CASKIN1, PHF24, CPLX1, SEPTIN5, SNCB, CHD5, RAB6B, GABARAPL1, KCNQ2, CADM3, SEPTIN4, AGAP2, LYNX1, TMEM130, NDFIP1, IQSEC3,
SCN4B, SYN1, DDN, TP53INP2, MTURN, YWHAH, QDPR, SYT1, DIRAS2, CA11, RAPGEF4, SCN2B, PACSIN1, FAIM2, CCK, KCNA2, KIF1A, SRCIN1, SNAP91, CPNE6, SNPH, RP5-1187M17.10, PREPL, SYN2, KCNH3,
FAM163B, B3GAT1, NPTXR, UNC5A, BSN, STXBP1, MBP, SLC25A18, APLP1, LMTK1, B4GAT1, CAMK2A, PEX5L, PHYHIP, EPB41L1, SLC6A1, RAP1GAP, HPCA, ASPNAT, CPLX2, NDRG2, IGSF8, CLIP3, HPCAL4, LGI3
